epilepsy (part 1 of 2)
Mus musculus, Rat Genome Database disease ontology annotations

A brain disease that is characterized by the occurrance of at least two unprovoked seizures resulting from a persistent epileptogenic abnormality of the brain that is able to spontaneously generate paroxysmal activity and typically manifested by sudden brief episodes of altered or diminished consciousness, involuntary movements, or convulsions.

Identifier: DOID:1826
Synonyms: aura; auras; awakening epilepsy; convulsions; cryptogenic epilepsies; cryptogenic epilepsy
Parent terms: is a brain disease
Child terms with annotated genes: Borjeson-Forssman-Lehmann syndrome (1); electroclinical syndrome (466); Baraitser-Winter syndrome (2); salt and pepper syndrome (7); Pitt-Hopkins syndrome (4); MEHMO syndrome (1); syndromic X-linked intellectual disability Hedera type (2); Christianson syndrome (9); autosomal dominant intellectual developmental disorder 60 with seizures (2); neurodevelopmental disorder with hypotonia, stereotypic hand movements, and impaired language (2); stress-induced childhood-onset neurodegeneration with variable ataxia and seizures (1); neurodevelopmental disorder with language delay and seizures (1); polyhydramnios, megalencephaly, and symptomatic epilepsy (1); neurodevelopmental disorder with hypotonia and speech delay (1); neurodevelopmental disorder with hypotonia, language delay, and skeletal defects with or without seizures (2); Halperin-Birk syndrome (1); neurodevelopmental disorder with seizures and gingival overgrowth (1); neurodevelopmental disorder with seizures, hypotonia, and variable spasticity (1); cerebellar atrophy, developmental delay, and seizures (1); cerebellar atrophy with seizures and variable developmental delay (2); neurodevelopmental disorder with ataxia and brain abnormalities (1); neurodevelopmental disorder with seizures and joint laxity (1); microcephaly, epilepsy, and diabetes syndrome (3); autosomal recessive spinocerebellar ataxia 12 (1); developmental delay and seizures with or without movement abnormalities (2); microcephaly, growth deficiency, seizures, and brain malformations (1); complex cortical dysplasia with other brain malformations 15 (1); neurodevelopmental disorder with regression, abnormal movements, loss of speech, and seizures (1); intellectual developmental disorder with autistic features and language delay, with or without seizures (1); branched-chain keto acid dehydrogenase kinase deficiency (1); pyridoxamine 5'-phosphate oxidase deficiency (1); Kohlschutter-Tonz syndrome (1); KINSSHIP syndrome (1); visual epilepsy (172); status epilepticus (212); generalized epilepsy (278); focal epilepsy (245); NEURODEVELOPMENTAL DISORDER WITH MICROCEPHALY, SEIZURES, AND NEONATAL CHOLESTASIS (1); Neurodevelopmental Disorder with Seizures and Speech and Walking Impairment (1); Intellectual Developmental Disorder with Dysmorphic Facies, Seizures, and Distal Limb Anomalies (1); Neurodevelopmental Disorder with Microcephaly, Epilepsy, and Hypomyelination (1); Hyperglycinemia, Lactic Acidosis, and Seizures (1); Intellectual Developmental Disorder with Seizures and Language Delay (1); Neurodevelopmental Disorder with Seizures and Brain Abnormalities (1); Wittwer Syndrome (2); NEURODEVELOPMENTAL DISORDER WITH ABSENT LANGUAGE AND VARIABLE SEIZURES (1); Neurodevelopmental Disorder with Seizures and Nonepileptic Hyperkinetic Movements (1); NEURODEVELOPMENTAL DISORDER WITH NONSPECIFIC BRAIN ABNORMALITIES AND WITH OR WITHOUT SEIZURES (2); ONYCHODYSTROPHY, OSTEODYSTROPHY, IMPAIRED INTELLECTUAL DEVELOPMENT, AND SEIZURES SYNDROME (1); Stomatin-Deficient Cryohydrocytosis with Mental Retardation, Seizures, Cataracts, and Massive Hepatosplenomegaly (1); POIRIER-BIENVENU NEURODEVELOPMENTAL SYNDROME (2); Progressive Microcephaly with Seizures and Cerebral and Cerebellar Atrophy (1); HYPOMAGNESEMIA, SEIZURES, AND INTELLECTUAL DISABILITY (2); NEURODEVELOPMENTAL DISORDER WITH SEIZURES, SPASTICITY, AND COMPLETE OR PARTIAL AGENESIS OF THE CORPUS CALLOSUM (1); NEURODEVELOPMENTAL DISORDER WITH DYSTONIA AND SEIZURES (1); Myopathy, Epilepsy, and Progressive Cerebral Atrophy (1); NEURODEVELOPMENTAL DISORDER WITH HYPERKINETIC MOVEMENTS, SEIZURES, AND STRUCTURAL BRAIN ABNORMALITIES (1); Alcohol Withdrawal Seizures (6); Neurodevelopmental Disorder with Epilepsy, Cataracts, Feeding Difficulties, and Delayed Brain Myelination (1); neurodevelopmental disorder with hearing loss, seizures, and brain abnormalities (1)
Further genes annotated only to more specific terms: 608
Evidence codes: EXP inferred from experiment; IAGP association of genotype and phenotype; IMP mutant phenotype; ISO sequence orthology

Genes annotated directly (971):
- Spart: ISO from ClinVar PMID:18413476
- Hnrnpu: ISO from ClinVar PMID:22678713; ISO from CTD PMID:29942082
- Oprd1: ISO from CTD PMID:2415332
- Phactr1: ISO from ClinVar PMID:25741868
- Wwox (WW domain-containing oxidoreductase): ISO from ClinVar PMID:16199547; ISO PMID:17803050; ISO PMID:18676360; 1 more
- Traf3: ISO from ClinVar PMID:28492532
- Sdhd: ISO from ClinVar PMID:25741868
- Bdkrb1: ISO PMID:12746865
- Chrm1: ISO from CTD PMID:18333967
- Stard9: ISO from ClinVar PMID:25741868
- Rtn4ip1: ISO from ClinVar PMID:28492532
- Pomt1: ISO from ClinVar PMID:25741868
- B9d2: ISO from ClinVar PMID:28492532
- Slc37a4: ISO from ClinVar PMID:25741868
- Tbc1d24: ISO from ClinVar PMID:23526554
- Tecpr2: ISO from ClinVar PMID:25741868
- Slc26a2: ISO from ClinVar PMID:25741868
- Cad: ISO from ClinVar PMID:25741868
- Nedd4l: ISO from ClinVar PMID:25741868
- Cog4: ISO from ClinVar PMID:19494034
- Gfm2: ISO from ClinVar PMID:28492532
- Mbd5: ISO from ClinVar PMID:25741868
- Spata7: ISO from ClinVar PMID:25741868
- Sox5: ISO from ClinVar PMID:25741868
- Mocs1: ISO from ClinVar PMID:11891227
- Aldh3a2: ISO from ClinVar PMID:10577908
- Ccnd2: ISO from ClinVar PMID:24705253
- Cnot9: ISO from ClinVar PMID:25741868
- Ago1: ISO from ClinVar PMID:25741868
- mt-Ta: ISO from ClinVar PMID:31965079
- Ppp2r5d: ISO from ClinVar PMID:19344873
- Lamb1: ISO from ClinVar PMID:25741868
- Gnas: ISO from ClinVar PMID:10980525
- Gba1 (glucosylceramidase beta 1): ISO from ClinVar PMID:10079102
- Gabra3: ISO from ClinVar PMID:27572814
- Nubpl: ISO from ClinVar PMID:25741868
- Gabrb2: ISO from ClinVar PMID:25741868; ISO from CTD PMID:29942082
- Lgi2: ISO from OMIA PMID:17552452
- Nusap1: ISO from ClinVar PMID:25741868
- Chrna1: ISO from ClinVar PMID:28492532
- Aire: ISO from ClinVar PMID:18682433
- Wnk3: ISO from ClinVar PMID:25741868
- Sos1 (SOS Ras/Rac guanine nucleotide exchange factor 1): ISO from ClinVar PMID:17143285; ISO from ClinVar PMID:25741868
- Col6a3: ISO from ClinVar PMID:20301676
- Blm: ISO from ClinVar PMID:25741868
- Sema6b: ISO from ClinVar PMID:25741868
- Scnn1b: ISO from ClinVar PMID:25741868
- Get4: ISO from ClinVar PMID:25741868
- Nprl2: ISO from ClinVar PMID:25741868
- Mtr: ISO from ClinVar PMID:12068375
- Nrg1: ISO PMID:28350885
- Snap25: ISO from ClinVar PMID:25741868; ISO from CTD PMID:29942082
- Bard1: ISO from ClinVar PMID:24033266
- Mecp2: ISO from ClinVar PMID:10508514; ISO from ClinVar PMID:10767337; ISO from CTD PMID:29942082
- Alg8: ISO from ClinVar PMID:25741868
- mt-Tv: ISO from ClinVar PMID:28027978
- Afg2a: ISO from ClinVar; ISO from ClinVar PMID:25741868
- Mthfr: ISO from ClinVar PMID:25741868
- Trio: ISO from ClinVar PMID:25741868
- Flcn: ISO from ClinVar PMID:25741868
- Ddx11: ISO from ClinVar PMID:25741868
- Lrba: ISO from ClinVar PMID:28492532
- Nipa2: ISO from ClinVar PMID:22367439
- Kcnb2 (potassium voltage gated channel, Shab-related subfamily, member 2): ISO from ClinVar PMID:25741868
- Pnkd (paroxysmal nonkinesiogenic dyskinesia): ISO from ClinVar PMID:28492532
- Krit1: ISO from ClinVar PMID:10508515
- Puf60: ISO from ClinVar PMID:25741868
- Lamc3: ISO from ClinVar PMID:25741868; ISO from ClinVar PMID:28492532
- Srpx2: ISO from ClinVar PMID:25741868
- Tsen54: ISO from ClinVar PMID:15109492
- Slc19a3: ISO from ClinVar PMID:25741868
- Mafb: ISO from ClinVar PMID:22387013
- Grid2: ISO from ClinVar PMID:25741868
- Ppt1: ISO from ClinVar PMID:10191107
- Zmynd11: ISO from ClinVar PMID:22542183
- Rai1: ISO from ClinVar PMID:25741868
- Suclg1: ISO from ClinVar PMID:20197121
- Creld1: ISO from ClinVar PMID:25741868
- Kif7: ISO from ClinVar PMID:25741868
- Brca2: ISO from ClinVar PMID:11897832
- Gabrb3: ISO from CTD PMID:15878204; ISO from ClinVar PMID:23934111
- Npy: ISO from CTD PMID:20064661
- Trps1: ISO from ClinVar PMID:11112658
- Adra2a: ISO from CTD PMID:17341653
- Setd1b: ISO from ClinVar PMID:25741868
- Mapt: treatment, ISO PMID:28595035
- Cubn: ISO from ClinVar PMID:25741868
- Fars2: ISO from ClinVar PMID:25741868
- Plcb1: ISO from ClinVar PMID:25741868
- Mylk: ISO from ClinVar PMID:25741868
- Wfs1: ISO from ClinVar PMID:12955714
- Dhx16: ISO from ClinVar PMID:37664979
- mt-Cytb: ISO from ClinVar PMID:28027978
- Mapk8ip3: ISO from ClinVar PMID:25741868
- Gphn: ISO from ClinVar PMID:25741868
- Ralgapa1: ISO from ClinVar PMID:24768767
- Mn1: ISO from ClinVar PMID:25741868
- Hikeshi: ISO from ClinVar PMID:25741868
- Ryr2 (ryanodine receptor 2, cardiac): ISO from ClinVar PMID:25741868
- Tbp: ISO from ClinVar PMID:25741868
- Aldh7a1: ISO from ClinVar PMID:16199547
- Folr1: ISO from CTD PMID:19732866
- Kmt2a: ISO from ClinVar PMID:25741868
- Ube3b: ISO from ClinVar PMID:23687348
- Kmt5b: ISO from ClinVar PMID:25741868
- Echs1 (enoyl Coenzyme A hydratase, short chain, 1, mitochondrial): ISO from ClinVar PMID:25741868
- Smarca2: ISO from ClinVar PMID:22366787
- Qars1: ISO from ClinVar PMID:24656866
- Eml1: ISO PMID:9236234
- Bche: ISO PMID:7634486
- Dcx (doublecortin): IMP PMID:18575605; ISO from ClinVar PMID:11175293 | onset, ISO PMID:20164125
- Atpaf2: ISO from ClinVar PMID:16199547
- Prrt2: ISO from ClinVar PMID:11179027
- Mmp9: ISO PMID:23182966
- Fcgr4: susceptibility, ISO PMID:17596285
- Camk2a: ISO from ClinVar PMID:25741868
- Slc20a2: ISO from ClinVar PMID:25741868
- Bmpr1a: ISO from ClinVar PMID:25741868
- Tubb2b: ISO from ClinVar PMID:18414213
- Vldlr: ISO from ClinVar PMID:25741868
- Urb2: ISO from ClinVar PMID:25741868
- Epm2a: ISO from ClinVar PMID:25741868
- Ahcy: ISO from ClinVar PMID:25741868
- Nipbl: ISO from ClinVar PMID:15146185
- Cyfip2: ISO from ClinVar PMID:21107423
- Acads: ISO from ClinVar PMID:14506246
- Braf: ISO from ClinVar PMID:11313766; ISO from ClinVar PMID:15035987
- Dlg4: ISO from ClinVar PMID:25741868
- mt-Tk: ISO from ClinVar PMID:12784281
- Dll1: ISO from ClinVar PMID:25741868
- Kcnab2: ISO from ClinVar; ISO from CTD PMID:11580756
- Il23r: ISO from ClinVar PMID:28492532
- Abcc2 (ATP-binding cassette, sub-family C member 2): treatment, ISO PMID:12663688
- Scn1b: ISO from ClinVar PMID:11254444; ISO from ClinVar PMID:15671291; ISO from ClinVar PMID:19710327
- Thoc2 (THO complex 2): ISO from ClinVar PMID:25741868
- Kat6b: ISO from ClinVar PMID:22077973
- Crebbp: ISO from ClinVar PMID:25741868
- Col18a1: ISO from ClinVar PMID:28492532
- Rab5c (RAB5C, member RAS oncogene family): ISO from ClinVar PMID:25741868
- Palb2: ISO from ClinVar PMID:17200668
- Pcdh19: ISO from CTD PMID:18469813; ISO from ClinVar PMID:19214208
- Map2k1: ISO from ClinVar PMID:25741868
- Myo15a: ISO from ClinVar PMID:17546645
- Prmt7: ISO from ClinVar PMID:25741868
- Dpyd: ISO from ClinVar PMID:10071185
- Cdc42 (cell division cycle 42): ISO from ClinVar PMID:25741868
- Grin2a: ISO from ClinVar PMID:16199547; ISO from CTD PMID:20890276
- Umps: ISO from ClinVar PMID:25741868
- Grin2d: ISO from ClinVar PMID:25741868
- Kif2a: ISO from ClinVar PMID:25741868
- Slc39a8: ISO from ClinVar PMID:25741868
- Ccdc88c: ISO from ClinVar PMID:18414213
- Zc4h2: ISO from ClinVar PMID:25741868
- Nog (noggin): ISO from ClinVar PMID:25741868
- Calm1: ISO from ClinVar PMID:25741868
- Foxp1: ISO from ClinVar PMID:25741868
- Ndufaf8: ISO from ClinVar PMID:25741868
- Hcn1: ISO from CTD PMID:12890777; ISO from ClinVar PMID:25741868
- Dennd5b: ISO from ClinVar PMID:25741868
- Sptan1: ISO from ClinVar PMID:18414213; ISO from ClinVar PMID:25741868
- Smpd4: ISO from ClinVar PMID:25741868
- Atp6v0c: ISO from ClinVar PMID:25741868
- Pomc (pro-opiomelanocortin-alpha): ISO from CTD PMID:20708863; ISO from ClinVar PMID:25741868
- Ptpn11: ISO from ClinVar PMID:11992261
- Ripk1: ameliorates, ISO PMID:32308116
- Prdm16: ISO from ClinVar PMID:28492532
- Idh2: ISO from ClinVar PMID:20171147
- Arid1b: ISO from ClinVar PMID:17576681; ISO from CTD PMID:29942082
- Abcb1a: ISO PMID:12686700; ISO from CTD PMID:19570321 | treatment, ISO PMID:28303499
- Gpsm2: ISO from ClinVar PMID:22578326
- Casp8: treatment, ISO PMID:11493022
- Pnkp: ISO from ClinVar PMID:10446192
- Adk: ISO from ClinVar PMID:25741868
- Ndufaf7: ISO from ClinVar PMID:25741868
- Rsf1: ISO from ClinVar PMID:25741868
- Itpr1: IMP PMID:10426189; ISO from ClinVar PMID:10664581
- Cln8: ISO from ClinVar PMID:10861296; ISO from ClinVar PMID:21990111
- Atp9a: ISO from ClinVar PMID:25741868
- Zfp335: ISO from ClinVar PMID:25741868
- Ppfibp1 (PTPRF interacting protein, binding protein 1 (liprin beta 1)): ISO from ClinVar PMID:25741868
- Ankrd11: ISO from ClinVar PMID:21782149; ISO from CTD PMID:29942082
- Otogl: ISO from ClinVar PMID:25741868
- Kcnq3: ISO from ClinVar PMID:18354422; ISO from ClinVar PMID:25278462; ISO from ClinVar PMID:28492532
- Ngly1: ISO from ClinVar PMID:16199547
- Fam177a: ISO from ClinVar PMID:25741868
- Acad8: ISO from ClinVar PMID:16857760
- Nlrp12: ISO from ClinVar PMID:28492532
- Arfgef1: ISO from ClinVar PMID:25741868
- Ahi1: ISO from ClinVar PMID:15322546
- Tet3: ISO from ClinVar PMID:25741868
- Prx: ISO from ClinVar PMID:28492532
- Tcf20: ISO from ClinVar PMID:25741868
- Pex6: ISO from ClinVar PMID:15542397
- Ache: ISO PMID:7634486
- Kdm5c: ISO from ClinVar PMID:15586325
- Atrx: ISO from ClinVar PMID:25741868
- Rnf13: ISO from ClinVar PMID:25741868
- Gys1: ISO from ClinVar PMID:28492532
- Pgf: ISO PMID:22160787
- Lyst: ISO from ClinVar PMID:25741868
- Exosc9: ISO from ClinVar PMID:25741868
- Map2k2: ISO from ClinVar PMID:22753777
- Pot1a: ISO from ClinVar PMID:24686849
- mt-Nd1: ISO from ClinVar PMID:15466014
- Cbl (Cbl proto-oncogene): ISO from ClinVar PMID:25741868
- Cilk1: ISO from ClinVar PMID:25741868
- Kmt2d: ISO from ClinVar PMID:20711175
- Pnpt1: ISO from ClinVar PMID:24088041
- Gripap1: ISO from ClinVar PMID:25741868
- Rasa2: ISO from ClinVar PMID:28492532
- Ndufv1: ISO from ClinVar PMID:23631824
- Bap1: ISO from ClinVar PMID:25741868
- Stag1: ISO from ClinVar PMID:25741868
- Clcn4: ISO from ClinVar PMID:25741868
- Setbp1: ISO from ClinVar PMID:25741868
- Setd1a: ISO from ClinVar PMID:25741868
- Mycn: ISO from ClinVar PMID:25741868
- Glud1: ISO from ClinVar PMID:10636977
- Tsc2: ISO from ClinVar PMID:10205261; ISO from CTD PMID:21062901
- Dchs1: ISO from ClinVar PMID:25741868
- Gucy2e (guanylate cyclase 2e): ISO from ClinVar PMID:10951519
- Cacna1h: ISO from ClinVar PMID:15048902
- Akt3: ISO from ClinVar PMID:25741868
- Ugp2: ISO from ClinVar PMID:25741868
- Ier3ip1: ISO from ClinVar PMID:25741868
- Kirrel2: ISO from ClinVar PMID:25741868
- Tpp1 (tripeptidyl peptidase I): ISO from ClinVar PMID:10330339; ISO from ClinVar PMID:25741868
- Ywhaz: ISO from ClinVar PMID:25741868
- Alb: ISO from CTD PMID:15356194
- Aco2: ISO from ClinVar PMID:25741868
- Atp7b (ATPase, copper transporting, beta polypeptide): ISO from ClinVar PMID:10453196
- Aaas: ISO from ClinVar PMID:11159947
- Tbr1 (T-box brain transcription factor 1): ISO from ClinVar PMID:25741868
- Usp9x: ISO from ClinVar PMID:25741868
- Asl: ISO from ClinVar PMID:11747432
- Kcna3: ISO from ClinVar PMID:25741868
- Slc12a3: ISO from ClinVar PMID:12112667
- Acat1: ISO from ClinVar PMID:25741868
- Jmjd1c: ISO from ClinVar PMID:28492532
- Col4a1: ISO from ClinVar PMID:17078022
- Col9a1: ISO from ClinVar PMID:28492532
- Hoga1: ISO from ClinVar PMID:25741868
- Alg13: ISO from ClinVar PMID:25741868; ISO from CTD PMID:29942082
- Pigq: ISO from ClinVar PMID:16199547
- Mark2: ISO from ClinVar PMID:25741868
- Trpm6: ISO from ClinVar PMID:25741868
- Tgfb1: ISO from CTD PMID:29483653
- Atp6v1a: ISO from ClinVar PMID:25741868
- Camsap1: ISO from ClinVar PMID:25741868
- Ap2m1: ISO from ClinVar PMID:25741868
- Kcnc1: ISO from ClinVar PMID:25741868; ISO from ClinVar PMID:26467025
- Atp1a3: ISO from ClinVar PMID:14499619; ISO PMID:25656163
- Samhd1: ISO from ClinVar PMID:22461318
- Hexb: ISO from ClinVar PMID:25741868
- Sars2: ISO from ClinVar PMID:25741868
- Huwe1: ISO from ClinVar PMID:25741868
- Nsdhl: ISO from ClinVar PMID:25741868
- Bub1b: ISO from ClinVar PMID:25741868
- Mfsd8: ISO from ClinVar PMID:25741868
- Dnajc7: ISO from ClinVar PMID:25741868
- Nalcn: ISO from ClinVar PMID:25741868
- Galns: ISO from ClinVar PMID:25741868
- Eya1: ISO from ClinVar PMID:17576681
- Tnni3: ISO from ClinVar PMID:25741868
- Tbcd: ISO from ClinVar PMID:25741868
- Srcap: ISO from ClinVar; ISO from ClinVar PMID:25741868
- Eftud2: ISO from ClinVar PMID:25741868
- Erbb4: ISO from ClinVar; ISO PMID:28350885
- Smc1a: ISO from ClinVar PMID:17273969; ISO from CTD PMID:29942082
- Ntrk1: ISO from ClinVar PMID:10982191
- P2rx4: ISO from CTD PMID:12941474
- Lrpprc: ISO from ClinVar; ISO from ClinVar PMID:25741868
- Matn4: ISO from ClinVar; ISO from ClinVar PMID:25558065
- Aldh18a1: ISO from ClinVar PMID:25077174
- Cul4b: ISO from ClinVar PMID:17236139
- Slc25a22 (solute carrier family 25 (mitochondrial carrier, glutamate), member 22): ISO from ClinVar PMID:18414213; ISO from ClinVar PMID:28492532
- Ccdc186 (coiled-coil domain containing 186): ISO from ClinVar PMID:33259146
- Slc1a1: ISO from CTD PMID:12151515
- Bmp4: ISO PMID:17286956
- Slc6a8: ISO from ClinVar PMID:16199547
- Szt2: ISO from ClinVar PMID:17576681; ISO from ClinVar PMID:23932106
- Axin2 (axin 2): ISO from ClinVar PMID:21472303
- Slc25a46 (solute carrier family 25, member 46): ISO from ClinVar PMID:25741868
- Alg11: ISO from ClinVar PMID:25741868
- Kctd7: ISO from ClinVar PMID:22606975; ISO from ClinVar PMID:25741868
- Pik3ca: ISO from ClinVar PMID:15016963
- Rab40c: ISO from ClinVar PMID:28492532
- Selenow: ISO from CTD PMID:19499324
- Cdh1: ISO from ClinVar PMID:25186627
- Ercc6: ISO from ClinVar PMID:25741868
- Cit: IMP PMID:11086988; ISO PMID:10219263
- Adnp: ISO from ClinVar PMID:25741868; ISO from ClinVar PMID:28492532
- Cr2: ISO from ClinVar PMID:28492532
- Spg11: ISO from ClinVar PMID:25741868
- Atp5po: ISO from ClinVar PMID:25741868
- Slc12a2: ISO from CTD PMID:18550034; ISO from ClinVar PMID:25741868
- Bdkrb2: ISO PMID:12746865
- Zeb2: ISO from ClinVar PMID:25741868
- Pnpla1: ISO from ClinVar PMID:25741868
- Cln5: ISO from ClinVar PMID:18414213
- Prokr2: ISO from ClinVar PMID:17054399; ISO from ClinVar PMID:20022991
- D2hgdh: ISO from ClinVar PMID:25741868
- Grn: ISO from ClinVar PMID:16862116
- Lins1: ISO from ClinVar PMID:28492532
- Pkp2: ISO from ClinVar PMID:15489853
- Myh14: ISO from ClinVar PMID:25741868
- Myh3: ISO from ClinVar PMID:25741868
- Med17: ISO from ClinVar PMID:25741868
- Fosb: ISO from CTD PMID:16391389
- Gdnf (glial cell line derived neurotrophic factor): ISO PMID:19162016
- Dnajc5: ISO from ClinVar PMID:25741868
- Pigg: ISO from ClinVar PMID:25741868
- Akt1: ISO from CTD PMID:20064661
- Slc18a2 (solute carrier family 18 (vesicular monoamine), member 2): ISO from ClinVar PMID:25741868
- Slc16a2: ISO from ClinVar PMID:20083155
- Acp5: ISO from ClinVar PMID:28492532
- Fos: ISO from CTD PMID:15973680; ISO PMID:25466986 | treatment, ISO PMID:29478811; ISO PMID:37598353
- H3f3b: ISO from ClinVar PMID:33268356
- F5: ISO from ClinVar PMID:25741868
- Cc2d2a: ISO from ClinVar PMID:16199547
- Ranbp2 (RAN binding protein 2): ISO from ClinVar PMID:25741868
- Glrb: ISO from ClinVar PMID:25741868
- Asxl3: ISO from ClinVar PMID:25741868; ISO from CTD PMID:29942082
- Kif1a: ISO from ClinVar PMID:25265257; ISO from ClinVar PMID:25741868
- Tlk2: ISO from ClinVar PMID:28492532
- Aff3: ISO from ClinVar PMID:25741868
- Magel2: ISO from ClinVar PMID:25473036; ISO from ClinVar PMID:28492532
- Adcy5: ISO from ClinVar PMID:28492532
- Coq4: ISO from ClinVar PMID:25658047
- Camk2b: ISO from ClinVar PMID:25741868
- Ern1: ISO from CTD PMID:19558813
- Scn1a: ISO from ClinVar PMID:10521305; ISO from ClinVar PMID:10742094; ISO from ClinVar PMID:11254444; 1 more
- Osgep: ISO from ClinVar PMID:25741868
- Dyrk1a: ISO from ClinVar PMID:18414213; ISO from CTD PMID:29942082
- Rab39b: ISO from CTD PMID:20159109
- Vdac2: ISO from CTD PMID:17893921
- H1f4: ISO from ClinVar PMID:23945933
- Robo1: ISO from ClinVar PMID:25741868
- Alg3: ISO from ClinVar; ISO from ClinVar PMID:25741868
- Mir494: ameliorates, ISO PMID:32308116
- Nphp1: ISO from ClinVar PMID:16199547
- Btd: ISO from ClinVar PMID:10206677
- Cacna1e: ISO from ClinVar PMID:22495309
- Bsn: IAGP from MouseDO; ISO from ClinVar PMID:25741868
- Acta2: ISO from ClinVar PMID:25741868
- Spop: ISO from ClinVar PMID:25741868
- Zbtb47: ISO from ClinVar PMID:25741868
- Mpdu1: ISO from ClinVar PMID:25741868
- Chd2: ISO from ClinVar PMID:15988005; ISO from CTD PMID:23708187; ISO from ClinVar PMID:25741868
- Sparcl1: ISO from CTD PMID:18488994
- Trrap: ISO from ClinVar PMID:25741868
- Chek2: ISO from ClinVar PMID:10617473
- Srrt: ISO from ClinVar PMID:25741868
- Eif2b5: ISO from ClinVar PMID:25741868
- Oprm1 (opioid receptor, mu 1): ISO from CTD PMID:2415332
- Phf21a: ISO from ClinVar PMID:25741868
- Kcna1: IAGP from MouseDO; ISO from ClinVar PMID:23349320
- Dnmt3a: ISO from ClinVar PMID:25741868
- Ogt: ISO from ClinVar PMID:25741868
- Kcnk2: susceptibility, IMP PMID:15175651
- Cdkl5: ISO from ClinVar PMID:15689447; ISO from CTD PMID:29942082
- Mrpl44: ISO from ClinVar PMID:28492532
- Actb: ISO from ClinVar PMID:25741868
- Stat1: ISO from ClinVar PMID:28492532
- Atp1a2: ISO from ClinVar PMID:15159495
- Kptn: ISO from ClinVar PMID:24239382
- Dlg3: ISO from ClinVar PMID:25741868
- Alx4: ISO from ClinVar PMID:19692347
- Scn4a (sodium channel, voltage-gated, type IV, alpha): ISO from ClinVar PMID:1310898
- Kcnt1: ISO from ClinVar PMID:18414213; ISO from ClinVar PMID:20301348
- Mpo (myeloperoxidase): ISO from ClinVar PMID:15108282
- Cntnap2: IMP PMID:28364455; ISO from ClinVar PMID:19896112; ISO from CTD PMID:20502679; 1 more
- Col4a2: ISO from ClinVar PMID:33912663
- Ctdp1: ISO from ClinVar PMID:25741868
- Cdh23: ISO from ClinVar PMID:28492532
- Tcf4: ISO from ClinVar PMID:24126932
- Pts: ISO from ClinVar PMID:17576681
- Uba2: ISO from ClinVar PMID:25741868
- Pah: ISO from ClinVar PMID:10394930
- Med27: ISO from ClinVar PMID:25741868
- Rusc2: ISO from ClinVar PMID:25741868
- Stra6: ISO from ClinVar PMID:19839040
- Trpm4 (transient receptor potential cation channel, subfamily M, member 4): ISO from ClinVar PMID:21887725; ISO from ClinVar PMID:25741868
- Rhobtb2: ISO from ClinVar PMID:18298893
- Adarb1: IMP PMID:10894545
- Sncb (synuclein, beta): ISO from ClinVar PMID:15365127
- Notch3: ISO from ClinVar PMID:10371548; ISO from ClinVar PMID:26467025
- Notch1: ISO from ClinVar PMID:25741868
- Pcgf2: ISO from ClinVar PMID:25533962
- Cd40lg (CD40 ligand): ISO from ClinVar PMID:10366125
- Snx14: ISO from ClinVar PMID:25439728
- Fgf12: ISO from ClinVar PMID:25741868
- Ighmbp2: ISO from ClinVar PMID:25741868
- Slc25a13: ISO from ClinVar PMID:11153906
- Cbs: ISO from ClinVar PMID:10363126
- Rorb: ISO from ClinVar PMID:25741868
- Kdm6a: ISO from ClinVar PMID:23076834
- Pacs1: ISO from ClinVar PMID:25741868
- Mlc1 (megalencephalic leukoencephalopathy with subcortical cysts 1 homolog (human)): ISO from ClinVar PMID:25741868
- Pgap2: ISO from ClinVar PMID:25741868
- Polg: ISO from ClinVar PMID:11431686; ISO from ClinVar PMID:15181170; ISO PMID:18238797; 4 more
- Sacs: ISO from ClinVar PMID:18465152
- Mtfmt (mitochondrial methionyl-tRNA formyltransferase): ISO from ClinVar PMID:21907147
- Stag2: ISO from ClinVar PMID:25741868
- Il6: ISO PMID:28303499
- Rheb: ISO from ClinVar PMID:25741868
- Npy2r: ISO from CTD PMID:8868293
- Frmpd4: ISO from ClinVar PMID:25741868
- Kif5a: IMP PMID:23217743
- Med13l: ISO from ClinVar PMID:25741868
- Slc1a2: ISO from CTD PMID:19853022
- Gria1: ISO PMID:16142284; ISO PMID:19154779
- Drosha: ISO from ClinVar PMID:25741868
- Vps4a: ISO from ClinVar PMID:25741868
- Th: ISO PMID:19605093; ISO from ClinVar PMID:25741868
- Trim8: ISO from ClinVar PMID:25741868
- Pomp: ISO from ClinVar PMID:25741868
- Vps13a: ISO from ClinVar PMID:25741868
- Pex5: ISO from ClinVar PMID:25741868
- Plec: ISO from ClinVar PMID:25741868
- Eif2s3x: ISO from ClinVar PMID:25741868
- Arx: ISO from ClinVar PMID:14722918
- Ap4m1: ISO from ClinVar PMID:24700674
- Necap1: ISO from ClinVar PMID:25741868
- Fbn1: ISO from ClinVar PMID:24033266
- Ctsd: ISO from ClinVar PMID:28492532
- Bptf: ISO from ClinVar PMID:25741868
- Vdac1: ISO from CTD PMID:17893921
- Lyn: ISO from ClinVar PMID:28492532
- Ctc1 (CTS telomere maintenance complex component 1): ISO from ClinVar PMID:22267198
- Chrna7: ISO from ClinVar PMID:20506139
- Csf1r: ISO from ClinVar PMID:24120500
- Gck (glucokinase): ISO from ClinVar PMID:11942313
- Synj1: ISO from ClinVar PMID:28492532
- Syt2: ISO from ClinVar PMID:25192047
- Hmgcl: ISO from ClinVar PMID:12746442
- Mif: ISO PMID:20626060
- Tars2: ISO from ClinVar PMID:25741868
- Cpt2: ISO from ClinVar PMID:10090476; ISO from ClinVar PMID:12673791
- Gpx4: ISO from ClinVar PMID:25741868
- Auts2: ISO from CTD PMID:20502679; ISO from ClinVar PMID:25205402
- Dnm1l: ISO from ClinVar PMID:20696759
- Mlycd: ISO from ClinVar PMID:28492532
- Tspear: ISO from ClinVar PMID:24033266
- Scarb2: ISO from ClinVar PMID:25741868
- Ash1l: ISO from ClinVar; ISO from ClinVar PMID:25741868
- Diaph1: ISO from ClinVar; ISO from ClinVar PMID:24781755
- Alg2: ISO from ClinVar PMID:25741868
- Drd2: ISO from ClinVar PMID:25741868
- Abat: ISO PMID:21935729; ISO PMID:2753001 | treatment, ISO PMID:20109543
- Dok7: ISO from ClinVar PMID:16917026; ISO from ClinVar PMID:25741868
- Hs3st6: ISO from ClinVar PMID:28492532
- Pdhx (pyruvate dehydrogenase complex, component X): ISO from ClinVar PMID:28492532
- Sf3b1: ISO from ClinVar PMID:25741868
- Dync1h1: ISO from ClinVar PMID:18466635
- Ext2: ISO from ClinVar PMID:25741868
- Grm1: ISO from CTD PMID:19853022
- Myh9 (myosin, heavy polypeptide 9, non-muscle): ISO from ClinVar PMID:25741868
- Eif2b1: ISO from ClinVar; ISO from ClinVar PMID:25741868
- Gad2: IAGP from MouseDO; ISO PMID:14620876
- Mtor: ISO from ClinVar PMID:23636326; ISO from ClinVar PMID:27830187
- Dhdds: ISO from ClinVar PMID:28492532
- Pkd1: ISO from ClinVar PMID:22508176
- Amer1: ISO from ClinVar PMID:25741868
- Csnk2a1: ISO from ClinVar PMID:11574463
- Plekhg2: ISO from ClinVar PMID:25741868
- Setd2: ISO from ClinVar; ISO from ClinVar PMID:25741868
- Col5a2: ISO from ClinVar PMID:25741868
- Avpr2: ISO from ClinVar PMID:15872203
- Cplane1: ISO from ClinVar PMID:25741868
- Deaf1: ISO from ClinVar PMID:25741868
- Gpx1: ISO from CTD PMID:19499324
- Nbea: ISO from ClinVar PMID:25741868
- Tmem67: ISO from ClinVar PMID:20232449
- Tert: ISO from ClinVar PMID:28492532
- Coa8: ISO from ClinVar PMID:25175347
- Irf2bpl: ISO from ClinVar PMID:25741868
- G6pdx: ISO from ClinVar PMID:11499668
- Chrna4: ISO from ClinVar PMID:10563623; ISO from ClinVar PMID:25741868
- Gatad2b (GATA zinc finger domain containing 2B): ISO from ClinVar PMID:25741868
- Mast3: ISO from ClinVar PMID:25741868
- Gigyf1: ISO from ClinVar PMID:25741868
- Aif1 (allograft inflammatory factor 1): ISO PMID:16635480
- Gnao1: ISO from ClinVar PMID:17576681; ISO from CTD PMID:29942082
- Grm7: ISO from ClinVar PMID:25741868
- Chd7: ISO from ClinVar PMID:16169932
- Tusc3: ISO from ClinVar PMID:25741868
- Mycbp2: ISO from ClinVar PMID:25741868
- Gldc: ISO from ClinVar PMID:10873393
- Gabrg2: ISO from ClinVar PMID:11326275
- Pitrm1 (pitrilysin metallepetidase 1): ISO from ClinVar PMID:25741868
- Slc2a1: ISO from ClinVar PMID:10980529; ISO from ClinVar PMID:11076005; ISO from ClinVar PMID:15132717
- Ehmt1: ISO from ClinVar PMID:25741868
- Cftr: ISO from ClinVar PMID:11732487
- Ctcf: ISO from ClinVar PMID:25741868
- Ddx17: ISO from ClinVar PMID:25741868
- Gm25313: ISO from ClinVar PMID:25741868
- Fezf2: ISO from ClinVar PMID:25741868
